Phenotype: resistance to chemicals: decreased (tioconazole)
Species: Saccharomyces cerevisiae S288C
Database: Saccharomyces Genome Database phenotype annotations
Parent terms: is a resistance to chemicals: decreased

Genes whose perturbation gives this phenotype (1):
- TPO3 (spermine transporter): null, classical genetics PMID:24576949
